Transcription factor: CSRNP3 (cysteine and serine rich nuclear protein 3)
Species: Homo sapiens
Database: ChEA3 tissue library, muscle
Content: genes co-expressed with the factor in samples of this tissue

Co-expressed genes (299):
ASXL3 PALM2AKAP2 ZNF521 ANKRD50 IGSF1 MED12L NRXN1 ADGRL3 EPB41L3 CLCN5 WNK3 N4BP2 TANC2 RUNX1T1 PTPRD TSPAN12 CBX5 PEG10 NHSL1 NRK MYO16 RIMKLB CNTNAP4 SDK2 IL17RD
HIF3A RNF217 PROM1 CHODL SLC15A2 DIP2B RBFOX2 TIA1 ZNF711 ZNF334 MARK1 PRND PANK3 REST COL6A6 PRDM11 MAGEL2 MATN2 CAPN6 KLHL13 KCTD12 NAV2 ZFYVE16 ARHGAP42 ARK2C
KIF24 SOSTDC1 ZBTB34 SEMA6D VWA5A ARHGAP36 ATXN7L3B ZNRF3 ABI2 ERBB3 CAMK4 CBL ARMCX4 DCAF12L2 WDR44 PLP1 MRAP2 FAM184A ZMYM2 PRR32 IL17B TACR3 KIAA1958 TMTC2 DCHS2
USP51 SEMA6A ZNF704 NCBP3 TCF12 TMEM26 ZNF254 KRT39 ITM2A NAB1 MIB1 PDS5B TCAF1 DENND5B PUM2 FGD6 ENPP6 ETNK1 PRICKLE1 NOL4L MAGI3 C1QTNF3 NBPF1 NNAT CXXC4
RANBP17 CA10 MBTD1 ARID2 DCAF12L1 GRIA4 PLAGL1 TCEAL7 DPY19L4 CERS6 MYL5 DAAM1 ZNF436 EMILIN3 WSCD2 SENP1 DCP2 ERBB4 PEG3 ZNF608 CCNT2 GRIP1 TJP1 PGAP1 ARL5B
DOK6 PLPPR1 RAB3IP STAC ERC2 ZNF292 FZD3 ITGA9 AFF2 ZBTB10 OGN KRT40 CCDC141 RSF1 ARMH4 ESYT3 THSD7A ADAMTS19 AC240274.1 INS-IGF2 GPR37 ARHGEF9 NSUN7 LMBR1 PNMA8A
PJA2 MAGED2 TOP2B LSM11 PRR14L TET1 PHACTR3 SETD5 MBOAT2 SUPT20H CADPS CTNND1 LIX1 ZKSCAN8 NIPBL PLCE1 PLEKHA5 MYH8 SCN11A SUCO GLCCI1 IGF2BP3 IGSF3 MAP3K1 CDK8
CTTNBP2 NSD3 MYEF2 TMEM170A EPHA4 KCNH7 CHD7 MYH3 SIKE1 CTPS2 PLEKHA8 TENM1 ZNF280C C1orf105 DISC1 MLLT10 CCDC8 FIGN STK26 UBXN2B SERINC5 LCORL PIAS1 ABAT KCNMB2
SKIDA1 KIDINS220 CAND1 GNAS CCDC88A TNMD KERA APPBP2 VPS54 DMTF1 PLAG1 PPP1R12A FAM81B GPR63 PAFAH2 MEX3A SYDE2 COL21A1 BRWD3 KATNBL1 DPY19L2P1 LSM3P3 TET2 KDM5B PABPC4L
DBX1 PKP2 TRIM33 PJA1 ZSCAN12 PCDH7 KCNMB4 ACVR2B NDN MAPK1 PBRM1 MYOCD FAM169A EDA FAT3 MTCL2 CALCR CRISPLD1 PROKR1 TRIM24 SHROOM3 STRBP SESN3 FXYD6 SPSB4
SAGE2P CTDSPL2 STOX2 IREB2 ZMAT4 ZBTB5 USP6NL TP53BP1 CEP57 ZNF516 MLLT3 APAF1 TSPYL3 SGPL1 SLC29A4 CNTN1 EPHA7 REPS2 NF1 FGF4 LRTM1 CELF2 RNF38 TTC28 ADAM22
ZNF827 GCG CNTN5 E2F5 RYR2 LRBA SLC39A10 AGTR2 NAALAD2 TDRP EYA3 MYRFL INKA2 ETV1 ZNF678 SPHKAP EHD4 LRCH1 ZNF280B CPSF6 DLG2 CXADR TRIM2 NPAS3
